Organism: Homo sapiens
Source: Enrichr library Rummagene signatures
Set type: gene sets mined from supplementary tables of open-access papers
Resource: https://rummagene.com/

Labelled up (178):
GPX2, LAMA1, MATN4, F2RL2, DRC11, DSG2, NRG1, AKR1C3, MOXD1, DSG3, MFAP5, HOXD11, CES1, COLGALT2, PERP, SQLE, MATN1, UCHL1, FAM180A, ITIH6, PTHLH, SSX8P, TREM2, IGFL4, CABYR,
CBR1, AKR1B15, CA9, AMBN, UGT1A10, CCL26, KERA, UGT1A9, PENK, EGFL6, SSX7, SSX2, CXCL14, COMP, MAGEA1, SLC38A3, SERPINB5, TP63, SSX5, PI15, IGFL2, C1QTNF3, COL11A1, CXCL10, GPC1,
ALDH3A1, ECM1, HAPLN1, HSPB6, TPTE, EPHB2, PLAU, CLEC3A, SSX4B, PPP1R1C, ADH7, COL9A1, SCGB3A2, S100A1, FCGBP, COL10A1, MMP11, MAGEA4, AKR1C4, UGT1A6, RDH10, ABCA4, MAGEA11, ANXA10, EGLN3,
UGT1A1, LY6K, SCRG1, EPYC, CYP4F2, GABRA3, UGT1A3, HHIP, CXCL13, MAGEA2B, GJB2, MFAP4, PTGES, CNTN5, PDPN, CHRDL2, MMP1, SSX4, COL9A3, PRL, MAGEA12, CLCA2, IGFL3, UGT1A4, ULBP2,
CRISPLD1, MAGEA3, ULBP3, AKR1C2, MIA, HILPDA, TAC3, UGT1A7, CA12, CAPN6, CNMD, KYNU, NDST4, SFN, AKR1B10, KCNJ16, MAGEA10, CXCL6, LHX2, UGT1A8, COL2A1, KRT17, UGT1A5, MAGEA9, AK4,
MELTF, STC2, COXFA4L2, CES1P1, CYP4F12, IL17B, MAGEA8, TAC1, DMRT3, SSX1, COL9A2, ACAN, LGR5, SPINK1, IL13RA2, NQO1, PANX3, RIPK4, MFAP2, S100A2, MATN3, CDKN2A, MLLT11, SSX3, CYP4F11,
NRK, WNT5A, VEGFA, FMO1, ULBP1, VSNL1, SSX9P, SLC38A11, PCDHB2, CXCL5, AKR1C1, TEX29, TDO2, NEFM, ZNF121, MAGEA6, MAGEA9B, TGFBI, CCL19, AK4P3, TPTE2, EPGN, MAGEA2, MMP12, DSC3,
SSX2B, SSX6P, SLC7A11

Gene list: PMC9579318-Table 7.xlsx-CMAP Import-Up
Study: PMC9579318
